Organism: Homo sapiens
Source: Enrichr library PFOCR Pathways 2023
Set type: genes read from a pathway figure of a published paper
Resource: https://pfocr.wikipathways.org/

Genes (10):
AKAP13, AKAP6, AKAP7, AKAP8, AKAP9, PDE3B, PDE4A, PDE4D, PLN, PPL

Gene list: PMC7770493 F3
Study: PMC7770493
